actin polymerization or depolymerization (GO:0008154)
Caenorhabditis elegans, WormEnrichr library GO Biological Process AutoRIF Predicted zscore

Set type: genes predicted for the term from their co-expression with genes already linked to it

Genes (200):
set-19, zag-1, F25F8.1, Y73F8A.5, rrc-1, gfrl-1, tag-278, T28D6.4, tub-2, toe-4, rgl-1, unc-70, H11E01.3, rig-1, rig-3, cdh-9, exc-7, dip-2, pitp-1, par-1, mig-10, ncam-1, C02B10.3, kal-1, F10G8.8,
slo-1, unc-73, egl-30, dgn-1, tpa-1, Y39G10AR.11, rsf-1, ttx-1, dnbp-1, pqn-41, mapk-15, F43B10.1, F32B5.7, C11E4.6, jph-1, ptp-1, scd-1, ccb-1, zoo-1, C06B8.7, grdn-1, tax-6, cpna-5, jac-1, unc-5,
F07C6.4, hlb-1, zfh-2, osg-1, sma-9, Y54G2A.26, unc-33, max-1, ctbp-1, nrx-1, gid-2, lit-1, somi-1, unc-79, hda-4, gpb-1, jip-1, R03H10.2, plc-1, C34F6.10, cbp-1, F26F12.3, madd-2, aex-3, F57A8.1,
lron-11, ddr-1, daf-5, W03G11.4, shn-1, acy-1, bam-2, jmjd-3.1, R04E5.8, lrch-1, C29H12.6, syg-2, nlr-1, spv-1, bug-1, ddr-2, spc-1, frm-3, unc-115, C16H3.3, smp-1, kpc-1, rgs-6, ceh-20, rbf-1,
syd-1, F28C1.3, ephx-1, F28E10.1, din-1, fmi-1, pac-1, jnk-1, rga-9, tln-1, cdh-1, unc-103, mpz-1, unc-14, unc-53, atgp-1, mig-38, cnt-2, tol-1, set-16, dpy-21, alg-1, B0198.3, magi-1, toca-1,
pry-1, lev-10, apa-2, F47G4.4, mig-39, adm-2, plx-1, ptp-3, afd-1, sax-3, apl-1, che-3, unc-51, frl-1, ten-1, ftt-2, gei-8, sup-37, rpm-1, W06H8.6, unc-13, fmil-1, ajm-1, dyn-1, lgl-1,
rbc-1, sad-1, zfp-1, hlh-30, miz-1, F33G12.6, egl-19, ttyh-1, gogo-1, plx-2, pmk-3, rhgf-1, lin-59, daf-19, fln-2, syd-2, K09F5.6, unc-2, apb-1, H10E21.5, unc-16, vab-3, lin-17, wdfy-3, egl-44,
camt-1, hif-1, inx-1, syd-9, Y43F8C.3, dep-1, Y64G10A.7, klc-2, F10E7.9, let-526, grk-1, ZK287.1, cfi-1, unc-18, unc-44, F11D5.1, syg-1, unc-83, tmem-184, sup-12, dys-1, rho-1, chd-7, ldb-1, dlg-1
